Organism: Macaca mulatta
Source: Gene Ontology annotations
Aspect: molecular function
Evidence codes: IEA electronic annotation

Genes annotated directly (1):
- ABCA2 (ATP binding cassette subfamily A member 2): enables, IEA

GO term: ceramide floppase activity
Catalysis of the movement of ceramide from the cytosolic to the exoplasmic leaflet of a membrane, using energy from the hydrolysis of ATP.
Identifier: GO:0099038
Synonyms: ceramide floppase activity (cytosolic to exoplasmic leaflet)
Parent terms: is a sphingolipid floppase activity
